Organism: Homo sapiens
Source: Enrichr library lncHUB lncRNA Co-Expression
Set type: genes whose expression correlates most with the named gene across public RNA-seq samples
Resource: https://amp.pharm.mssm.edu/lnchub/

Genes (100):
- RAB30 (RAB30, member RAS oncogene family)
- TMEM25 (transmembrane protein 25)
- KCTD3 (potassium channel tetramerization domain containing 3)
- SPOPL (speckle type BTB/POZ protein like)
- NBPF4 (NBPF member 4)
- NEK10 (NIMA related kinase 10)
- SRARP (steroid receptor associated and regulated protein)
- TRIM3 (tripartite motif containing 3)
- BHLHE40 (basic helix-loop-helix family member e40)
- SIAH2 (siah E3 ubiquitin protein ligase 2)
- RALGPS2 (Ral GEF with PH domain and SH3 binding motif 2)
- NHERF1 (NHERF family PDZ scaffold protein 1)
- RTN4RL1 (reticulon 4 receptor like 1)
- ANXA9 (annexin A9)
- WWP1 (WW domain containing E3 ubiquitin protein ligase 1)
- GASK1A (golgi associated kinase 1A)
- C17orf58 (chromosome 17 open reading frame 58)
- FGD3 (FYVE, RhoGEF and PH domain containing 3)
- FOXA1 (forkhead box A1)
- DEGS2 (delta 4-desaturase, sphingolipid 2)
- VAV3 (vav guanine nucleotide exchange factor 3)
- IL6ST (interleukin 6 cytokine family signal transducer)
- GATA3 (GATA binding protein 3)
- SLC35D4 (solute carrier family 35 member D4)
- CCDC74A (coiled-coil domain containing 74A)
- ELOVL5 (ELOVL fatty acid elongase 5)
- KCTD6 (potassium channel tetramerization domain containing 6)
- TSPAN13 (tetraspanin 13)
- EFHD1 (EF-hand domain family member D1)
- CT62 (cancer/testis associated 62)
- C5AR2 (complement C5a receptor 2)
- NKAIN1 (sodium/potassium transporting ATPase interacting 1)
- GLI3 (GLI family zinc finger 3)
- TBC1D9 (TBC1 domain family member 9)
- PPT1 (palmitoyl-protein thioesterase 1)
- MRTFB (myocardin related transcription factor B)
- TTC39A (tetratricopeptide repeat domain 39A)
- AFF3 (ALF transcription elongation factor 3)
- LMX1B (LIM homeobox transcription factor 1 beta)
- NBPF6 (NBPF member 6)
- SMIM14 (small integral membrane protein 14)
- RERG (RAS like estrogen regulated growth inhibitor)
- PRLR (prolactin receptor)
- NRIP1 (nuclear receptor interacting protein 1)
- BMPR1B (bone morphogenetic protein receptor type 1B)
- PDCD4 (programmed cell death 4)
- KIAA0040 (KIAA0040)
- FSIP1 (fibrous sheath interacting protein 1)
- AR (androgen receptor)
- KDM4B (lysine demethylase 4B)
- MAGED2 (MAGE family member D2)
- CLIC6 (CLIC family member 6)
- STC2 (stanniocalcin 2)
- AGR3 (anterior gradient 3, protein disulphide isomerase family member)
- PGR (progesterone receptor)
- PTP4A2 (protein tyrosine phosphatase 4A2)
- XBP1 (X-box binding protein 1)
- EVL (Enah/Vasp-like)
- FAM241A (family with sequence similarity 241 member A)
- DCPH1 (damage control phosphatase 1)
- SULF2 (sulfatase 2)
- LURAP1L (leucine rich adaptor protein 1 like)
- C12orf60 (chromosome 12 open reading frame 60)
- INPP4B (inositol polyphosphate-4-phosphatase type II B)
- SLC49A3 (solute carrier family 49 member 3)
- MAGI3 (membrane associated guanylate kinase, WW and PDZ domain containing 3)
- ACOT4 (acyl-CoA thioesterase 4)
- RABEP1 (rabaptin, RAB GTPase binding effector protein 1)
- PREX1 (phosphatidylinositol-3,4,5-trisphosphate dependent Rac exchange factor 1)
- CELSR1 (cadherin EGF LAG seven-pass G-type receptor 1)
- SFXN2 (sideroflexin 2)
- PARN (poly(A)-specific ribonuclease)
- CLPSL2 (colipase like 2)
- ESR1 (estrogen receptor 1)
- GREB1 (growth regulating estrogen receptor binding 1)
- SCUBE2 (signal peptide, CUB domain and EGF like domain containing 2)
- ATOSA (atos homolog A)
- ZNF552 (zinc finger protein 552)
- CCDC74B (coiled-coil domain containing 74B)
- MLPH (melanophilin)
- GRPR (gastrin releasing peptide receptor)
- RUNDC1 (RUN domain containing 1)
- ASB13 (ankyrin repeat and SOCS box containing 13)
- FLNB (filamin B)
- SGK3 (serum/glucocorticoid regulated kinase family member 3)
- ISOC1 (isochorismatase domain containing 1)
- PLEKHF2 (pleckstrin homology and FYVE domain containing 2)
- TMEM26 (transmembrane protein 26)
- ST8SIA6 (ST8 alpha-N-acetyl-neuraminide alpha-2,8-sialyltransferase 6)
- GFRA1 (GDNF family receptor alpha 1)
- ADAMTS15 (ADAM metallopeptidase with thrombospondin type 1 motif 15)
- PPM1J (protein phosphatase, Mg2+/Mn2+ dependent 1J)
- ZNF92 (zinc finger protein 92)
- CIB3 (calcium and integrin binding family member 3)
- MRPS30 (mitochondrial ribosomal protein S30)
- MINDY1 (MINDY lysine 48 deubiquitinase 1)
- PKIB (cAMP-dependent protein kinase inhibitor beta)
- SUSD3 (sushi domain containing 3)
- TRPS1 (transcriptional repressor GATA binding 1)
- IRX5 (iroquois homeobox 5)

Gene set: LINC01016
